larval abdominal 6 lch5 neuron
Drosophila melanogaster, FlyBase phenotype annotations (phenotypic class, or the anatomical structure affected)

Any larval abdominal lch5 neuron (FBbt:00002019) that has its soma located in some larval abdominal segment 6 (FBbt:00001753).

Identifier: FBbt:00002383
Parent terms: is a larval abdominal 6 neuron; is a larval abdominal lch5 neuron

Genes whose perturbation gives this phenotype (5):
- abd-A (abdominal A): abd-A<K622> (embryonic stage) PMID:9463350
- exd (extradenticle): exd<1> (embryonic stage) PMID:9463350
- hth (homothorax): hth<dtl-S132307b> (embryonic stage) PMID:9463350; hth<dtl-J186> (embryonic stage) PMID:9463350; hth<dtl-H321> (embryonic stage) PMID:9463350; 5 more
- insc (inscuteable): insc<Δ13> (embryonic stage) PMID:9347916
- ttk (tramtrack): ttk<1e11> PMID:9875855
